GO term: transforming growth factor beta receptor activity, type I
Species: Gallus gallus
Database: Gene Ontology annotations
Description: Combining with a complex of transforming growth factor beta and a type II TGF-beta receptor to initiate a change in cell activity; upon binding, acts as a downstream transducer of TGF-beta signals.
Identifier: GO:0005025
Synonyms: type I TGF-beta receptor activity; type I TGFbeta receptor activity; type I transforming growth factor beta receptor activity
Parent terms: is a transforming growth factor beta receptor activity
Aspect: molecular function
Evidence codes: IBA biological aspect of ancestor; IDA direct assay; IEA electronic annotation; ISA sequence alignment

Genes annotated directly (4):
- BMPR1B (bone morphogenetic protein receptor type 1B): enables, IBA; IEA
- BMPR1A (bone morphogenetic protein receptor type 1A): enables, IBA; IEA
- ACVRL1 (activin A receptor like type 1): enables, IBA
- ATVR1 (serine/threonine-protein kinase receptor): enables, IDA PMID:10885742; IDA (occurs in regular atrial cardiac myocyte) PMID:12393881; IBA; IEA; 1 more
